regulation of G2/M transition of mitotic cell cycle (GO:0010389)
Rattus norvegicus, miEAA, GO Annotations indirect mature

microRNAs (2):
- rno-miR-129-5p
- rno-miR-338-3p
